Set: MP_ABNORMAL_SERTOLI_CELL_DEVELOPMENT
Species: Mus musculus
Database: MSigDB 2026.2.Mm, Mammalian Phenotype Ontology
Description: anomalous differentiation of cells that support germ cell differentiation in males
Exact source: MP:0004109

Members (9):
Akap9, Clcn2, Fbxo38, Fgf9, Lgals3, Nedd4, Nr0b1, Sirt1, Slc14a1
